Organism: Homo sapiens
Source: miEAA, TransmiR Transcription factors precursor

microRNAs (4):
hsa-mir-3648-2, hsa-mir-8089, hsa-mir-8078, hsa-mir-10396a

microRNA set: MBD3L2
